Organism: Homo sapiens
Source: Probes & Drugs

Targets (10):
- ALDH1A1 (aldehyde dehydrogenase 1 family member A1): biochemical pActivity 4.4
- ALOX12 (arachidonate 12-lipoxygenase, 12S type): biochemical pActivity 4.4
- CNR1 (cannabinoid receptor 1): agonist; biochemical pActivity 8.28; cellular pActivity 8.28
- CNR2 (cannabinoid receptor 2): biochemical pActivity 6.82; cellular pActivity 7.02
- FAAH (fatty acid amide hydrolase): biochemical pActivity 6.05
- FFP: biochemical pActivity 4.5
- FTL (ferritin light chain): biochemical pActivity 4.55
- HPGD (15-hydroxyprostaglandin dehydrogenase): biochemical pActivity 4.45
- MAPT (microtubule associated protein tau): biochemical pActivity 4.6
- TDP1 (tyrosyl-DNA phosphodiesterase 1): biochemical pActivity 4.6

Compound: ACEA
